# endonucleolytic cleavage in 5'-ETS of tricistronic rRNA transcript (SSU-rRNA, 5.8S rRNA, LSU-rRNA)

Organism: Candida albicans SC5314
Source: Gene Ontology annotations
Aspect: biological process
Evidence codes: IBA biological aspect of ancestor

Endonucleolytic cleavage within the 5'-External Transcribed Spacer (ETS) of a tricistronic rRNA transcript that contains the Small Subunit (SSU) rRNA, the 5.8S rRNA, and the Large Subunit (LSU) rRNA in that order from 5' to 3' along the primary transcript. Endonucleolytic cleavage within the 5'-ETS of the pre-RNA is conserved as one of the early steps of rRNA processing in all eukaryotes, but the specific position of cleavage is variable.

Genes annotated directly: involved in, IBA (4):
- CAALFM_C104040CA (RNA-binding RNA processing protein)
- CAALFM_C502070CA (RNA-binding ATPase activator)
- RCL1 (rRNA-processing endoribonuclease)
- UTP13 (Utp13p)

Identifier: GO:0000480
Parent terms: is a endonucleolytic cleavage of tricistronic rRNA transcript (SSU-rRNA, 5.8S rRNA, LSU-rRNA); part of maturation of SSU-rRNA from tricistronic rRNA transcript (SSU-rRNA, 5.8S rRNA, LSU-rRNA)
